ARFGAP2
Homo sapiens, miEAA, miRTarBase mature

microRNAs (2):
hsa-miR-183-5p hsa-miR-324-5p
